Organism: Homo sapiens
Source: miEAA, miRBase Seed family mature

microRNAs (1):
- hsa-miR-548e-5p

microRNA set: AAAAGCA
